# glyceraldehyde-3-phosphate biosynthetic process

Organism: Danio rerio
Source: Gene Ontology annotations
Aspect: biological process
Evidence codes: IBA biological aspect of ancestor; ISS sequence or structural similarity

The chemical reactions and pathways resulting in the formation of glyceraldehyde-3-phosphate, an important intermediate in glycolysis.

Genes annotated directly (2):
- tpi1b (triosephosphate isomerase 1b): involved in, ISS; IBA
- tpi1a (triosephosphate isomerase 1a): involved in, ISS; IBA

Identifier: GO:0046166
Synonyms: glyceraldehyde 3-phosphate biosynthesis; glyceraldehyde 3-phosphate biosynthetic process; glyceraldehyde-3-phosphate anabolism; glyceraldehyde-3-phosphate biosynthesis; glyceraldehyde-3-phosphate formation; glyceraldehyde-3-phosphate synthesis
Parent terms: is a glyceraldehyde-3-phosphate metabolic process; is a aldehyde biosynthetic process; is a organophosphate biosynthetic process; is a carbohydrate derivative biosynthetic process
